Gene set: Infant Acute Biphenotypic Leukemia
Species: Homo sapiens
Database: Harmonizome dataset DisGeNET Gene-Disease Associations
Link: https://www.disgenet.org/browser/0/1/0/C4288893
Set type: disease
Association: gene-disease associations curated from genetic association studies
Measurement: genetic association by data aggregation from genome-wide association and other genetic association studies

Genes (9):
MLLT10, MTTP, SUB1, NXT1, ABL1, CDKN2B, KMT2A, MRPL28, NUP98
